Disease: pseudo-TORCH syndrome 1
Species: Homo sapiens
Database: Alliance of Genome Resources disease annotations
Description: A syndrome that is characterized by congenital microcephaly, intracranial calcifications, severe developmental delay, simplified gyration and polymicrogyria that has material basis in homozygous or compound heterozygous mutation in the OCLN gene on chromosome 5q13.2.
Identifier: DOID:0050656
Synonyms: band-like calcification with simplified gyration and polymicrogyria; Baraitser-Brett-Piesowicz syndrome; Baraitser-Reardon syndrome; bilateral band-like calcification with polymicrogyria; BLC-PMG; BLCPMG
Parent terms: is a autosomal recessive disease; is a microcephaly; is a Pseudo-TORCH Syndrome
Evidence codes: IAGP association of genotype and phenotype

Associated genes (1):
- OCLN (occludin): implicated, IAGP
